Therapeutic Target Database, clinical trial target

Drugs by highest clinical status
Approved: Arsenic trioxide (inhibitor)
Phase 2: SAR-113945 (inhibitor); IMD-1041 (inhibitor); Parthenolide (inhibitor)
Phase 1: IMD-0354 (inhibitor)
Discontinued in Phase 1: MLN0415 (modulator)
Investigative: 5-amino-2-phenyl-oxazole-4-carboxylic acid amide (inhibitor); 5-amino-2-p-tolyl-oxazole-4-carboxylic acid amide (inhibitor); 3-amino-benzo[b]thiophene-2-carboxylic acid amide (inhibitor); 2-amino-5-phenylthiophene-3-carboxamide (inhibitor); 3-amino-5-(4-chlorophenyl)thiophene-2-carboxamide (inhibitor); 6-phenyl-thieno[3,2-d]pyrimidin-4-ylamine (inhibitor); 2-amino-quinoline-3-carboxylic acid amide (inhibitor); SC-514 (inhibitor); 4-amino-biphenyl-3-carboxylic acid amide (inhibitor); Staurosporine (inhibitor); 5-Bromo-6-methoxy-9H-beta-carboline (inhibitor); PF-228 (inhibitor)

Function: Serine kinase that plays an essential role in the NF-kappa-B signaling pathway which is activated by multiple stimuli such as inflammatory cytokines, bacterial or viral products, DNA damages or other cellular stresses. Acts as part of the canonical IKK complex in the conventional pathway of NF-kappa-B activation. Phosphorylates inhibitors of NF-kappa-B on 2 critical serine residues. These modifications allow polyubiquitination of the inhibitors and subsequent degradation by the proteasome. In turn, free NF-kappa-B is translocated into the nucleus and activates the transcription of hundreds of genes involved in immune response, growth control, or protection against apoptosis. In addition to the NF-kappa-B inhibitors, phosphorylates several other components of the signaling pathway including NEMO/IKBKG, NF-kappa-B subunits RELA and NFKB1, as well as IKK-related kinases TBK1 and IKBKE. IKK-related kinase phosphorylations may prevent the overproduction of inflammatory mediators since they exert a negative regulation on canonical IKKs. Phosphorylates FOXO3, mediating the TNF-dependent inactivation of this pro-apoptotic transcription factor. Also phosphorylates other substrates including NCOA3, BCL10 and IRS1. Within the nucleus, acts as an adapter protein for NFKBIA degradation in UV-induced NF-kappa-B activation.
EC number: EC 2.7.11.10
Class: Kinase
Synonyms: Nuclear factor NF-kappa-B inhibitor kinase beta; NFKBIKB; Inhibitor of nuclear factor kappa-B kinase subunit beta; IkBKB; IKKB; IKK2; IKK-beta; IKK-B; I-kappa-B-kinase beta; I-kappa-B kinase 2
Gene: IKBKB
Target: Inhibitor of nuclear factor kappa-B kinase beta (IKKB)
